Organism: Homo sapiens
Source: Enrichr library CellMarker Augmented 2021
Set type: marker genes of a cell type
Resource: http://biocc.hrbmu.edu.cn/CellMarker/

Genes (100):
- ADGRE3 (adhesion G protein-coupled receptor E3)
- AIF1 (allograft inflammatory factor 1)
- ALOX5 (arachidonate 5-lipoxygenase)
- APOBR (apolipoprotein B receptor)
- ARHGAP30 (Rho GTPase activating protein 30)
- ARHGAP9 (Rho GTPase activating protein 9)
- BIN2 (bridging integrator 2)
- BTK (Bruton tyrosine kinase)
- C19orf38 (chromosome 19 open reading frame 38)
- CCR2 (C-C motif chemokine receptor 2)
- CD180 (CD180 molecule)
- CD19 (CD19 molecule)
- CD1C (CD1c molecule)
- CD1D (CD1d molecule)
- CD244 (CD244 molecule)
- CD300A (CD300a molecule)
- CD300LB (CD300 molecule like family member b)
- CD300LF (CD300 molecule like family member f)
- CD37 (CD37 molecule)
- CD48 (CD48 molecule)
- CD52 (CD52 molecule)
- CD53 (CD53 molecule)
- CD79A (CD79a molecule)
- CD79B (CD79b molecule)
- CD86 (CD86 molecule)
- CEACAM4 (CEA cell adhesion molecule 4)
- CFP (complement factor properdin)
- CLEC12A (C-type lectin domain family 12 member A)
- CLEC17A (C-type lectin domain containing 17A)
- CR1 (complement C3b/C4b receptor 1 (Knops blood group))
- CSF2RB (colony stimulating factor 2 receptor subunit beta)
- CSF3R (colony stimulating factor 3 receptor)
- CXCR2P1 (C-X-C motif chemokine receptor 2 pseudogene 1)
- CYBB (cytochrome b-245 beta chain)
- DPEP2 (dipeptidase 2)
- FCER2 (Fc epsilon receptor II)
- FCGR2B (Fc gamma receptor IIb)
- FCN1 (ficolin 1)
- FCRL1 (Fc receptor like 1)
- FGD2 (FYVE, RhoGEF and PH domain containing 2)
- FGR (FGR proto-oncogene, Src family tyrosine kinase)
- FPR2 (formyl peptide receptor 2)
- GAPT (GRB2 binding adaptor protein, transmembrane)
- HCK (HCK proto-oncogene, Src family tyrosine kinase)
- HK3 (hexokinase 3)
- HVCN1 (hydrogen voltage gated channel 1)
- IGHD (immunoglobulin heavy constant delta)
- IGHM (immunoglobulin heavy constant mu)
- IGKC (immunoglobulin kappa constant)
- IGKV4-1 (immunoglobulin kappa variable 4-1)
- IGLC2 (immunoglobulin lambda constant 2)
- IGLC3 (immunoglobulin lambda constant 3 (Kern-Oz+ marker))
- IGLL5 (immunoglobulin lambda like polypeptide 5)
- IKZF1 (IKAROS family zinc finger 1)
- IRF8 (interferon regulatory factor 8)
- ITGAL (integrin subunit alpha L)
- JAML (junction adhesion molecule like)
- LILRA1 (leukocyte immunoglobulin like receptor A1)
- LILRA4 (leukocyte immunoglobulin like receptor A4)
- LILRB1 (leukocyte immunoglobulin like receptor B1)
- LILRB2 (leukocyte immunoglobulin like receptor B2)
- LRRC25 (leucine rich repeat containing 25)
- LY86 (lymphocyte antigen 86)
- MNDA (myeloid cell nuclear differentiation antigen)
- MPEG1 (macrophage expressed 1)
- MS4A1 (membrane spanning 4-domains A1)
- MS4A14 (membrane spanning 4-domains A14)
- MYO1F (myosin IF)
- NAPSB (napsin B aspartic peptidase (pseudogene))
- NCF1 (neutrophil cytosolic factor 1)
- NCF1B (neutrophil cytosolic factor 1B (pseudogene))
- NCF1C (neutrophil cytosolic factor 1C (pseudogene))
- NCF4 (neutrophil cytosolic factor 4)
- NFAM1 (NFAT activating protein with ITAM motif 1)
- NKG7 (natural killer cell granule protein 7)
- P2RX1 (purinergic receptor P2X 1)
- PARVG (parvin gamma)
- PIK3R5 (phosphoinositide-3-kinase regulatory subunit 5)
- PIK3R6 (phosphoinositide-3-kinase regulatory subunit 6)
- PLEK (pleckstrin)
- PNOC (prepronociceptin)
- RNASE6 (ribonuclease A family member 6)
- SASH3 (SAM and SH3 domain containing 3)
- SIGLEC10 (sialic acid binding Ig like lectin 10)
- SIGLEC14 (sialic acid binding Ig like lectin 14)
- SIGLEC5 (sialic acid binding Ig like lectin 5)
- SIGLEC7 (sialic acid binding Ig like lectin 7)
- SIT1 (signaling threshold regulating transmembrane adaptor 1)
- SPI1 (Spi-1 proto-oncogene)
- STAP1 (signal transducing adaptor family member 1)
- TAGAP (T cell activation RhoGTPase activating protein)
- TCL1A (TCL1 family AKT coactivator A)
- TIPE2 (TNF alpha induced protein 8 like 2)
- TLR10 (toll like receptor 10)
- TLR8 (toll like receptor 8)
- TREML2 (triggering receptor expressed on myeloid cells like 2)
- TYROBP (transmembrane immune signaling adaptor TYROBP)
- VNN2 (vanin 2)
- WAS (WASP actin nucleation promoting factor)
- WDFY4 (WDFY family member 4)

Gene set: Regulatory B cell:Peripheral Blood
